Disease: congenital disorder of glycosylation Iw
Species: Rattus norvegicus
Database: Alliance of Genome Resources disease annotations
Description: A congenital disorder of glycosylation I that is characterized by developmental delay, intellectual disability, failure to thrive, hypotonia and seizures and has material basis in homozygous mutation in the STT3A gene on chromosome 11q24.
Identifier: DOID:0080572
Synonyms: CDG1W; CDG Iw; CDGIw; CDG syndrome type Iw; congenital disorder of glycosylation 1w; congenital disorder of glycosylation type 1W
Parent terms: is a congenital disorder of glycosylation type I; is a autosomal recessive disease
Evidence codes: IEA electronic annotation

Associated genes (3):
- Stt3a (STT3 oligosaccharyltransferase complex catalytic subunit A): implicated via orthology, IEA based on STT3 (Sce), STT3A (Hsa)
- Stt3b (STT3 oligosaccharyltransferase complex catalytic subunit B): implicated via orthology, IEA based on STT3 (Sce)
- Chek1 (checkpoint kinase 1): implicated via orthology, IEA based on STT3 (Sce)
